# NON RARE IN EUROPE: Benign familial hematuria ORPHA:97562

Organism: Homo sapiens
Source: Enrichr library Orphanet Augmented 2021
Set type: genes associated with a disease
Resource: http://www.orphadata.org/

Genes (101):
- FBN1 (fibrillin 1)
- LMOD1 (leiomodin 1)
- ADGRL2 (adhesion G protein-coupled receptor L2)
- SLC25A27 (solute carrier family 25 member 27)
- MID1 (midline 1)
- SYNM (synemin)
- PALLD (palladin, cytoskeletal associated protein)
- COL4A1 (collagen type IV alpha 1 chain)
- SVEP1 (sushi, von Willebrand factor type A, EGF and pentraxin domain containing 1)
- COL4A5 (collagen type IV alpha 5 chain)
- MTARC2 (mitochondrial amidoxime reducing component 2)
- ASAP3 (ArfGAP with SH3 domain, ankyrin repeat and PH domain 3)
- FAT4 (FAT atypical cadherin 4)
- GUCY1A2 (guanylate cyclase 1 soluble subunit alpha 2)
- LAMA5 (laminin subunit alpha 5)
- SLC1A1 (solute carrier family 1 member 1)
- ENTREP1 (endosomal transmembrane epsin interactor 1)
- PARD3 (par-3 family cell polarity regulator)
- SH3D19 (SH3 domain containing 19)
- CACNA2D1 (calcium voltage-gated channel auxiliary subunit alpha2delta 1)
- ANTXR1 (ANTXR cell adhesion molecule 1)
- PPP1R9A (protein phosphatase 1 regulatory subunit 9A)
- PRKAA2 (protein kinase AMP-activated catalytic subunit alpha 2)
- PBX1 (PBX homeobox 1)
- EGFR (epidermal growth factor receptor)
- DSP (desmoplakin)
- PPP1R3C (protein phosphatase 1 regulatory subunit 3C)
- MARK1 (microtubule affinity regulating kinase 1)
- LAMB1 (laminin subunit beta 1)
- KIAA1217 (KIAA1217)
- PLSCR4 (phospholipid scramblase 4)
- COBLL1 (cordon-bleu WH2 repeat protein like 1)
- EFEMP1 (EGF-like fibulin extracellular matrix protein 1)
- AMOTL2 (angiomotin like 2)
- SLC22A3 (solute carrier family 22 member 3)
- ZNF385B (zinc finger protein 385B)
- SCARA3 (scavenger receptor class A member 3)
- PRICKLE2 (prickle planar cell polarity protein 2)
- GJA1 (gap junction protein alpha 1)
- NUAK1 (NUAK family kinase 1)
- DAB2IP (DAB2 interacting protein)
- DIO2 (iodothyronine deiodinase 2)
- ARHGEF12 (Rho guanine nucleotide exchange factor 12)
- LRIG3 (leucine rich repeats and immunoglobulin like domains 3)
- DMD (dystrophin)
- EYA4 (EYA transcriptional coactivator and phosphatase 4)
- COL4A3 (collagen type IV alpha 3 chain)
- SLC7A2 (solute carrier family 7 member 2)
- EDNRA (endothelin receptor type A)
- THSD4 (thrombospondin type 1 domain containing 4)
- FHOD3 (formin homology 2 domain containing 3)
- COL4A4 (collagen type IV alpha 4 chain)
- MPDZ (multiple PDZ domain crumbs cell polarity complex component)
- LGR4 (leucine rich repeat containing G protein-coupled receptor 4)
- NFIB (nuclear factor I B)
- LRP6 (LDL receptor related protein 6)
- PTPN21 (protein tyrosine phosphatase non-receptor type 21)
- LAMC1 (laminin subunit gamma 1)
- MATN2 (matrilin 2)
- CADPS2 (calcium dependent secretion activator 2)
- PPARGC1A (PPARG coactivator 1 alpha)
- LIMCH1 (LIM and calponin homology domains 1)
- HSPA12A (heat shock protein family A (Hsp70) member 12A)
- TJP1 (tight junction protein 1)
- PARD3B (par-3 family cell polarity regulator beta)
- TLL1 (tolloid like 1)
- COL12A1 (collagen type XII alpha 1 chain)
- HSPB8 (heat shock protein family B (small) member 8)
- MAMDC2 (MAM domain containing 2)
- YAP1 (Yes1 associated transcriptional regulator)
- CAP2 (cyclase associated actin cytoskeleton regulatory protein 2)
- PLOD2 (procollagen-lysine,2-oxoglutarate 5-dioxygenase 2)
- FIGN (fidgetin, microtubule severing factor)
- CCN1 (cellular communication network factor 1)
- ARHGAP42 (Rho GTPase activating protein 42)
- OSMR (oncostatin M receptor)
- SGCE (sarcoglycan epsilon)
- FAT1 (FAT atypical cadherin 1)
- SYNPO (synaptopodin)
- CRYAB (crystallin alpha B)
- CKMT2 (creatine kinase, mitochondrial 2)
- LIFR (LIF receptor subunit alpha)
- FRAS1 (Fraser extracellular matrix complex subunit 1)
- NPNT (nephronectin)
- PATJ (PATJ crumbs cell polarity complex component)
- CALD1 (caldesmon 1)
- DDAH1 (dimethylarginine dimethylaminohydrolase 1)
- FAM13C (family with sequence similarity 13 member C)
- NCKAP1 (NCK associated protein 1)
- PTPRK (protein tyrosine phosphatase receptor type K)
- TEAD1 (TEA domain transcription factor 1)
- TANC1 (tetratricopeptide repeat, ankyrin repeat and coiled-coil containing 1)
- COL4A6 (collagen type IV alpha 6 chain)
- COBL (cordon-bleu WH2 repeat protein)
- FBLN1 (fibulin 1)
- MYO5B (myosin VB)
- PRKG1 (protein kinase cGMP-dependent 1)
- PTPRG (protein tyrosine phosphatase receptor type G)
- NTN4 (netrin 4)
- ARHGAP29 (Rho GTPase activating protein 29)
- DST (dystonin)
